# Homologous recombination

Organism: Homo sapiens
Source: miEAA, KEGG mature

microRNAs (600):
hsa-let-7b-5p, hsa-let-7e-5p, hsa-miR-1-3p, hsa-miR-100-5p, hsa-miR-101-3p, hsa-miR-101-5p, hsa-miR-103a-3p, hsa-miR-106a-5p, hsa-miR-106b-5p, hsa-miR-107, hsa-miR-10b-5p, hsa-miR-1182, hsa-miR-1200, hsa-miR-1207-5p, hsa-miR-122-3p, hsa-miR-122-5p, hsa-miR-1224-3p, hsa-miR-1225-3p, hsa-miR-1226-3p, hsa-miR-1227-3p, hsa-miR-1228-3p, hsa-miR-122b-3p, hsa-miR-1231, hsa-miR-1233-3p, hsa-miR-1236-5p,
hsa-miR-1237-3p, hsa-miR-124-3p, hsa-miR-1245a, hsa-miR-1247-3p, hsa-miR-1250-3p, hsa-miR-1251-5p, hsa-miR-1252-3p, hsa-miR-125a-3p, hsa-miR-1262, hsa-miR-1264, hsa-miR-127-3p, hsa-miR-1271-3p, hsa-miR-1273h-5p, hsa-miR-1275, hsa-miR-1277-5p, hsa-miR-1279, hsa-miR-128-3p, hsa-miR-1285-3p, hsa-miR-1292-5p, hsa-miR-1295b-5p, hsa-miR-1296-3p, hsa-miR-1297, hsa-miR-1301-3p, hsa-miR-1301-5p, hsa-miR-1304-3p,
hsa-miR-1304-5p, hsa-miR-1306-5p, hsa-miR-130a-5p, hsa-miR-130b-3p, hsa-miR-130b-5p, hsa-miR-132-3p, hsa-miR-1324, hsa-miR-133a-5p, hsa-miR-1343-3p, hsa-miR-136-5p, hsa-miR-138-5p, hsa-miR-139-3p, hsa-miR-142-3p, hsa-miR-142-5p, hsa-miR-143-5p, hsa-miR-145-5p, hsa-miR-146a-5p, hsa-miR-1470, hsa-miR-149-3p, hsa-miR-149-5p, hsa-miR-150-5p, hsa-miR-155-5p, hsa-miR-15a-5p, hsa-miR-16-5p, hsa-miR-17-5p,
hsa-miR-181a-5p, hsa-miR-181b-5p, hsa-miR-181c-5p, hsa-miR-181d-5p, hsa-miR-182-5p, hsa-miR-1827, hsa-miR-185-5p, hsa-miR-186-3p, hsa-miR-186-5p, hsa-miR-18a-3p, hsa-miR-18a-5p, hsa-miR-18b-5p, hsa-miR-1909-3p, hsa-miR-190a-3p, hsa-miR-1910-3p, hsa-miR-1912-3p, hsa-miR-1915-3p, hsa-miR-192-5p, hsa-miR-193b-3p, hsa-miR-197-3p, hsa-miR-1976, hsa-miR-19a-3p, hsa-miR-19b-3p, hsa-miR-203a-3p, hsa-miR-2053,
hsa-miR-208a-5p, hsa-miR-208b-5p, hsa-miR-20a-5p, hsa-miR-20b-5p, hsa-miR-21-3p, hsa-miR-21-5p, hsa-miR-210-3p, hsa-miR-2110, hsa-miR-2115-5p, hsa-miR-212-3p, hsa-miR-212-5p, hsa-miR-214-5p, hsa-miR-215-5p, hsa-miR-216a-3p, hsa-miR-218-5p, hsa-miR-219a-1-3p, hsa-miR-219b-3p, hsa-miR-221-3p, hsa-miR-222-3p, hsa-miR-223-3p, hsa-miR-223-5p, hsa-miR-23a-3p, hsa-miR-23a-5p, hsa-miR-23b-3p, hsa-miR-23b-5p,
hsa-miR-23c, hsa-miR-24-3p, hsa-miR-2467-3p, hsa-miR-25-3p, hsa-miR-25-5p, hsa-miR-26a-5p, hsa-miR-26b-5p, hsa-miR-27a-3p, hsa-miR-27b-3p, hsa-miR-297, hsa-miR-29a-3p, hsa-miR-29b-1-5p, hsa-miR-29b-2-5p, hsa-miR-302c-3p, hsa-miR-302c-5p, hsa-miR-302f, hsa-miR-30a-5p, hsa-miR-30b-3p, hsa-miR-30b-5p, hsa-miR-30c-5p, hsa-miR-30d-5p, hsa-miR-30e-5p, hsa-miR-31-5p, hsa-miR-3116, hsa-miR-3117-3p,
hsa-miR-3121-5p, hsa-miR-3124-3p, hsa-miR-3133, hsa-miR-3135b, hsa-miR-3136-3p, hsa-miR-3144-3p, hsa-miR-3149, hsa-miR-3150b-3p, hsa-miR-3155a, hsa-miR-3155b, hsa-miR-3157-5p, hsa-miR-3160-3p, hsa-miR-3160-5p, hsa-miR-3161, hsa-miR-3166, hsa-miR-3169, hsa-miR-3174, hsa-miR-3175, hsa-miR-3184-3p, hsa-miR-3187-3p, hsa-miR-3187-5p, hsa-miR-3189-3p, hsa-miR-3190-5p, hsa-miR-3192-5p, hsa-miR-32-5p,
hsa-miR-320a-3p, hsa-miR-324-5p, hsa-miR-328-3p, hsa-miR-331-5p, hsa-miR-335-3p, hsa-miR-335-5p, hsa-miR-338-3p, hsa-miR-339-5p, hsa-miR-346, hsa-miR-34a-5p, hsa-miR-34b-3p, hsa-miR-3612, hsa-miR-3614-5p, hsa-miR-3616-5p, hsa-miR-363-3p, hsa-miR-3652, hsa-miR-3663-5p, hsa-miR-367-3p, hsa-miR-3671, hsa-miR-3672, hsa-miR-3675-3p, hsa-miR-3681-3p, hsa-miR-3685, hsa-miR-3686, hsa-miR-3689a-3p,
hsa-miR-3689b-3p, hsa-miR-3689c, hsa-miR-3689d, hsa-miR-371a-5p, hsa-miR-371b-5p, hsa-miR-372-5p, hsa-miR-373-3p, hsa-miR-373-5p, hsa-miR-374a-5p, hsa-miR-375-3p, hsa-miR-376c-3p, hsa-miR-377-3p, hsa-miR-377-5p, hsa-miR-378a-5p, hsa-miR-384, hsa-miR-3925-3p, hsa-miR-3925-5p, hsa-miR-3926, hsa-miR-3929, hsa-miR-3934-5p, hsa-miR-3942-3p, hsa-miR-3945, hsa-miR-3976, hsa-miR-410-3p, hsa-miR-421,
hsa-miR-4252, hsa-miR-4253, hsa-miR-4254, hsa-miR-4257, hsa-miR-4261, hsa-miR-4262, hsa-miR-4267, hsa-miR-4269, hsa-miR-4271, hsa-miR-4279, hsa-miR-4282, hsa-miR-4284, hsa-miR-4288, hsa-miR-4294, hsa-miR-4306, hsa-miR-4307, hsa-miR-432-5p, hsa-miR-4321, hsa-miR-4324, hsa-miR-4325, hsa-miR-4430, hsa-miR-4435, hsa-miR-4438, hsa-miR-4446-5p, hsa-miR-4447,
hsa-miR-4454, hsa-miR-4465, hsa-miR-4469, hsa-miR-4472, hsa-miR-4478, hsa-miR-4481, hsa-miR-4484, hsa-miR-4487, hsa-miR-4496, hsa-miR-4506, hsa-miR-4510, hsa-miR-4514, hsa-miR-4524b-3p, hsa-miR-4525, hsa-miR-4537, hsa-miR-455-3p, hsa-miR-4633-3p, hsa-miR-4635, hsa-miR-4639-3p, hsa-miR-4640-5p, hsa-miR-4644, hsa-miR-4645-5p, hsa-miR-4649-3p, hsa-miR-4651, hsa-miR-4652-3p,
hsa-miR-4665-5p, hsa-miR-4667-3p, hsa-miR-4668-5p, hsa-miR-4673, hsa-miR-4676-5p, hsa-miR-4678, hsa-miR-4684-5p, hsa-miR-4689, hsa-miR-4691-3p, hsa-miR-4692, hsa-miR-4693-3p, hsa-miR-4695-5p, hsa-miR-4701-3p, hsa-miR-4701-5p, hsa-miR-4704-3p, hsa-miR-4710, hsa-miR-4712-5p, hsa-miR-4722-3p, hsa-miR-4722-5p, hsa-miR-4723-5p, hsa-miR-4725-3p, hsa-miR-4726-3p, hsa-miR-4726-5p, hsa-miR-4727-5p, hsa-miR-4728-5p,
hsa-miR-4735-3p, hsa-miR-4735-5p, hsa-miR-4742-5p, hsa-miR-4743-3p, hsa-miR-4745-5p, hsa-miR-4747-3p, hsa-miR-4753-3p, hsa-miR-4755-5p, hsa-miR-4757-5p, hsa-miR-4759, hsa-miR-4760-3p, hsa-miR-4762-5p, hsa-miR-4763-3p, hsa-miR-4765, hsa-miR-4768-3p, hsa-miR-4768-5p, hsa-miR-4769-3p, hsa-miR-4772-3p, hsa-miR-4775, hsa-miR-4778-5p, hsa-miR-4784, hsa-miR-4786-3p, hsa-miR-4786-5p, hsa-miR-483-3p, hsa-miR-484,
hsa-miR-485-3p, hsa-miR-485-5p, hsa-miR-490-3p, hsa-miR-491-5p, hsa-miR-493-3p, hsa-miR-495-3p, hsa-miR-498-5p, hsa-miR-5006-3p, hsa-miR-5007-3p, hsa-miR-500b-3p, hsa-miR-501-5p, hsa-miR-5010-5p, hsa-miR-5011-5p, hsa-miR-504-3p, hsa-miR-506-5p, hsa-miR-508-5p, hsa-miR-509-3p, hsa-miR-5091, hsa-miR-5092, hsa-miR-5093, hsa-miR-510-5p, hsa-miR-511-3p, hsa-miR-511-5p, hsa-miR-512-5p, hsa-miR-513c-5p,
hsa-miR-514b-5p, hsa-miR-516a-3p, hsa-miR-516b-3p, hsa-miR-517-5p, hsa-miR-5186, hsa-miR-5189-5p, hsa-miR-519d-3p, hsa-miR-520f-3p, hsa-miR-526b-5p, hsa-miR-539-3p, hsa-miR-543, hsa-miR-544a, hsa-miR-544b, hsa-miR-548a-5p, hsa-miR-548aa, hsa-miR-548ab, hsa-miR-548ac, hsa-miR-548ad-5p, hsa-miR-548ae-5p, hsa-miR-548ak, hsa-miR-548am-5p, hsa-miR-548an, hsa-miR-548ap-3p, hsa-miR-548ap-5p, hsa-miR-548aq-5p,
hsa-miR-548ar-5p, hsa-miR-548as-5p, hsa-miR-548au-5p, hsa-miR-548av-5p, hsa-miR-548ay-5p, hsa-miR-548b-5p, hsa-miR-548bb-3p, hsa-miR-548bb-5p, hsa-miR-548c-5p, hsa-miR-548d-3p, hsa-miR-548d-5p, hsa-miR-548h-3p, hsa-miR-548h-5p, hsa-miR-548i, hsa-miR-548j-5p, hsa-miR-548k, hsa-miR-548l, hsa-miR-548o-5p, hsa-miR-548s, hsa-miR-548t-3p, hsa-miR-548w, hsa-miR-548y, hsa-miR-548z, hsa-miR-550a-3-5p, hsa-miR-550a-5p,
hsa-miR-550b-2-5p, hsa-miR-552-3p, hsa-miR-5571-3p, hsa-miR-5571-5p, hsa-miR-558, hsa-miR-5580-3p, hsa-miR-5582-3p, hsa-miR-5584-5p, hsa-miR-5587-5p, hsa-miR-559, hsa-miR-5590-3p, hsa-miR-564, hsa-miR-567, hsa-miR-5681b, hsa-miR-5688, hsa-miR-569, hsa-miR-5690, hsa-miR-5694, hsa-miR-5698, hsa-miR-571, hsa-miR-572, hsa-miR-573, hsa-miR-574-5p, hsa-miR-575, hsa-miR-578,
hsa-miR-588, hsa-miR-590-3p, hsa-miR-596, hsa-miR-599, hsa-miR-604, hsa-miR-607, hsa-miR-6073, hsa-miR-6075, hsa-miR-6077, hsa-miR-6086, hsa-miR-610, hsa-miR-612, hsa-miR-6127, hsa-miR-6129, hsa-miR-6130, hsa-miR-6131, hsa-miR-6133, hsa-miR-6134, hsa-miR-615-3p, hsa-miR-616-5p, hsa-miR-619-3p, hsa-miR-625-5p, hsa-miR-632, hsa-miR-636, hsa-miR-642a-5p,
hsa-miR-647, hsa-miR-6499-3p, hsa-miR-650, hsa-miR-6500-3p, hsa-miR-6500-5p, hsa-miR-6501-3p, hsa-miR-6502-5p, hsa-miR-6504-3p, hsa-miR-6511a-5p, hsa-miR-6512-3p, hsa-miR-6512-5p, hsa-miR-6514-3p, hsa-miR-6516-5p, hsa-miR-653-5p, hsa-miR-658, hsa-miR-660-3p, hsa-miR-661, hsa-miR-665, hsa-miR-670-3p, hsa-miR-6715b-5p, hsa-miR-6720-5p, hsa-miR-6722-3p, hsa-miR-6727-3p, hsa-miR-6731-5p, hsa-miR-6736-3p,
hsa-miR-6736-5p, hsa-miR-6742-3p, hsa-miR-6744-3p, hsa-miR-6746-3p, hsa-miR-6746-5p, hsa-miR-6747-3p, hsa-miR-6748-5p, hsa-miR-6749-3p, hsa-miR-6752-3p, hsa-miR-6759-3p, hsa-miR-6760-5p, hsa-miR-6762-3p, hsa-miR-6762-5p, hsa-miR-6764-5p, hsa-miR-6765-5p, hsa-miR-6767-3p, hsa-miR-6768-3p, hsa-miR-6769a-5p, hsa-miR-6769b-5p, hsa-miR-6771-3p, hsa-miR-6771-5p, hsa-miR-6778-3p, hsa-miR-6779-5p, hsa-miR-6780a-5p, hsa-miR-6780b-3p,
hsa-miR-6780b-5p, hsa-miR-6783-3p, hsa-miR-6785-5p, hsa-miR-6787-3p, hsa-miR-6790-3p, hsa-miR-6791-3p, hsa-miR-6794-3p, hsa-miR-6795-5p, hsa-miR-6796-3p, hsa-miR-6799-5p, hsa-miR-6802-3p, hsa-miR-6807-5p, hsa-miR-6808-5p, hsa-miR-6809-3p, hsa-miR-6811-3p, hsa-miR-6813-3p, hsa-miR-6817-5p, hsa-miR-6819-3p, hsa-miR-6821-3p, hsa-miR-6825-5p, hsa-miR-6829-3p, hsa-miR-6830-3p, hsa-miR-6833-3p, hsa-miR-6840-3p, hsa-miR-6842-3p,
hsa-miR-6843-3p, hsa-miR-6845-5p, hsa-miR-6847-3p, hsa-miR-6848-3p, hsa-miR-6849-3p, hsa-miR-6851-5p, hsa-miR-6852-5p, hsa-miR-6854-5p, hsa-miR-6858-3p, hsa-miR-6858-5p, hsa-miR-6860, hsa-miR-6862-5p, hsa-miR-6863, hsa-miR-6864-3p, hsa-miR-6867-5p, hsa-miR-6868-3p, hsa-miR-6869-5p, hsa-miR-6870-5p, hsa-miR-6871-5p, hsa-miR-6872-3p, hsa-miR-6873-5p, hsa-miR-6874-5p, hsa-miR-6877-3p, hsa-miR-6878-3p, hsa-miR-6883-5p,
hsa-miR-6884-5p, hsa-miR-6887-5p, hsa-miR-6889-3p, hsa-miR-6890-3p, hsa-miR-6893-5p, hsa-miR-7-1-3p, hsa-miR-7-2-3p, hsa-miR-7-5p, hsa-miR-7106-5p, hsa-miR-7111-5p, hsa-miR-7113-5p, hsa-miR-7151-3p, hsa-miR-7155-3p, hsa-miR-7160-5p, hsa-miR-7162-5p, hsa-miR-744-5p, hsa-miR-759, hsa-miR-764, hsa-miR-765, hsa-miR-766-3p, hsa-miR-766-5p, hsa-miR-769-5p, hsa-miR-770-5p, hsa-miR-7702, hsa-miR-7703,
hsa-miR-7705, hsa-miR-7847-3p, hsa-miR-7851-3p, hsa-miR-7854-3p, hsa-miR-7855-5p, hsa-miR-7975, hsa-miR-7977, hsa-miR-8054, hsa-miR-8070, hsa-miR-8083, hsa-miR-8085, hsa-miR-874-5p, hsa-miR-891a-3p, hsa-miR-921, hsa-miR-92a-1-5p, hsa-miR-92a-3p, hsa-miR-92b-3p, hsa-miR-93-5p, hsa-miR-939-3p, hsa-miR-940, hsa-miR-942-5p, hsa-miR-96-5p, hsa-miR-99a-3p, hsa-miR-99a-5p, hsa-miR-99b-3p
